Organism: Homo sapiens
Source: Harmonizome dataset GO Biological Process Annotations 2025
Set type: biological process
Association: gene-biological process associations from curated gene annotations
Measurement: association by literature curation

Genes (43):
- DEFB114 (defensin beta 114)
- CLEC4D (C-type lectin domain family 4 member D)
- IL36RN (interleukin 36 receptor antagonist)
- RNASE8 (ribonuclease A family member 8)
- GPR15LG (G protein-coupled receptor 15 ligand)
- DCD (dermcidin)
- CHAMP1 (chromosome alignment maintaining phosphoprotein 1)
- DEFB106A (defensin beta 106A)
- CALCA (calcitonin related polypeptide alpha)
- CLEC6A (C-type lectin domain containing 6A)
- HTN3 (histatin 3)
- TSLP (thymic stromal lymphopoietin)
- S100A9 (S100 calcium binding protein A9)
- HAMP (hepcidin antimicrobial peptide)
- S100A8 (S100 calcium binding protein A8)
- CLEC7A (C-type lectin domain containing 7A)
- CX3CR1 (C-X3-C motif chemokine receptor 1)
- ADM (adrenomedullin)
- LEAP2 (liver enriched antimicrobial peptide 2)
- PLCG2 (phospholipase C gamma 2)
- CPAMD8 (C3 and PZP like alpha-2-macroglobulin domain containing 8)
- GAPDH (glyceraldehyde-3-phosphate dehydrogenase)
- SLC48A1 (solute carrier family 48 member 1)
- ANG (angiogenin)
- DEFB4A (defensin beta 4A)
- APP (amyloid beta precursor protein)
- ZBP1 (Z-DNA binding protein 1)
- LTF (lactotransferrin)
- NPY (neuropeptide Y)
- DEFB136 (defensin beta 136)
- RARRES2 (retinoic acid receptor responder 2)
- RNASE7 (ribonuclease A family member 7)
- DEFB119 (defensin beta 119)
- S100A12 (S100 calcium binding protein A12)
- NLRP10 (NLR family pyrin domain containing 10)
- DEFA4 (defensin alpha 4)
- CLEC4C (C-type lectin domain family 4 member C)
- TAC1 (tachykinin precursor 1)
- FAM3A (FAM3 metabolism regulating signaling molecule A)
- CARD9 (caspase recruitment domain family member 9)
- BCL10 (BCL10 immune signaling adaptor)
- CLEC4E (C-type lectin domain family 4 member E)
- CLEC4A (C-type lectin domain family 4 member A)

Set: defense response to fungus
Reactions triggered in response to the presence of a fungus that act to protect the cell or organism. (Gene Ontology, GO_0050832)
Link: http://amigo.geneontology.org/amigo/term/GO:0050832
